Curated Gene Ontology annotations of one organism
Evidence codes: EXP inferred from experiment

extracellular region (cellular component, GO:0005576)
- D2KX90 (Delta-thalatoxin-Cad1a): located in, EXP PMID:20817118

nematocyst (cellular component, GO:0042151)
- D2KX90: located in, EXP PMID:20817118

Organism: Cryptodendrum adhaesivum
